Organism: Homo sapiens
Source: ChEA3 tissue library, innate immunity
Content: genes co-expressed with the factor in samples of this tissue

Co-expressed genes (300):
AUTS2, ST8SIA2, MAP6, POU3F2, KCNQ2, SEPTIN3, TAGLN3, MEX3A, LMX1B, DPYSL5, SEMA6A, ZIC1, CRMP1, KIAA1549L, NCAN, EBF2, RGMB, SNCAIP, EFNB3, DCX, SBK1, CNTN2, POU3F3, NKAIN1, NEUROG2,
KLHDC8A, DPP10, PTPRD, JPH4, MCF2L, ZIC4, RBFOX2, SOBP, RAB6B, UBE2QL1, KIF1A, ADCY1, SV2A, RUNX1T1, KIF5A, DCLK2, APC2, BRSK2, ROBO2, MAGI1, NDRG4, CADM3, DPYSL3, FNBP1L, SALL2,
POU3F4, SYT13, FGF11, ELAVL2, RND2, PFN2, ADGRB3, PCDHGB6, VANGL2, SOX11, NMNAT2, L1CAM, SYT11, MN1, NREP, GNAO1, SERTAD4, CTNND2, SIX2, NYAP1, NOVA1, PRR36, DPYSL4, NSG2, MAPK10,
GPM6B, ROBO1, KIF3C, SCN3B, TUBB2B, CASTOR3P, DDAH1, MAP2, GRIA1, EBF3, MAPT, ZNF423, CACHD1, ANK2, MORN4, NOVA2, BSN, GRIA4, ARHGEF25, CPLX2, ADGRB2, SNAP91, TTYH1, DACH1, PAK3,
PNMA2, NHLH1, SLAIN1, APLP1, PIP4K2B, SOX2, CACNG4, RBFOX1, CHL1, SLC35F1, ZIC3, ABAT, CORO2B, NAP1L3, TCAF1, RCOR2, CACNA2D1, PTPRF, SOX9, CNTN1, PPFIA2, ZNF536, MLLT11, GRIK5, PIK3R3,
EN1, ABI2, GPC2, SCHIP1, C14orf132, CD24, KIAA1549, FEZ1, JAM2, TMEM178B, CASK, BOC, FIBIN, SOX1, STOX2, GPR161, GRIA3, ZNF853, SCN3A, CALB2, KIF21A, TRIM67, DLG2, PAX3, ASXL3,
FAM171A1, CLIP3, ATCAY, CSRNP3, NLGN3, PSD2, ARHGAP21, PNMA8A, B4GALNT4, KIAA0408, EFNB2, KIF5C, IRX2, ZNF532, ADCYAP1, DZIP1, NEO1, PLPPR4, RP3-403A15.5, RAB3C, AGAP1, GOLGA2P10, PAM, PCDH10, TUB,
CDH2, GNG2, PCDHB2, WNT3, TMEM35A, GPM6A, ATP1A3, DIRAS3, TTC3, PALM, PPP2R2B, NRXN2, DLG5, STMN3, SLC17A6, MYH10, FHOD3, SDK1, TMEM132C, LRP4, ADGRG1, NUDT11, RFX4, LRATD1, LRRC4B,
CELSR2, USP22, CRB2, DNER, IGDCC4, APBA2, REEP1, KIF3A, NRXN1, SRGAP3, WNK2, BCL9, MEGF10, GRIA2, MPP2, ADGRL2, ELMOD1, TMEFF2, POU4F1, DLG3, CNTFR, CADM4, DBN1, MTURN, CACNG7,
ABCA3, NHLH2, MID1, ADGRL3, STMN2, CDK5R1, NOL4, LRRC4C, THSD7A, SLC22A17, PEG3, GOLGA2P7, CELSR3, NRG3, CXADR, TUBB3, ZNF521, MYEF2, LMTK3, IGSF3, PHF21B, TENM2, SGCB, PAK5, SOX4,
CADPS, LRRC55, MYT1L, GPRASP2, GPRASP1, KIF26B, MAGI3, CLVS2, PKIA, CCDC184, PGAP4, MAST1, TMEM200C, ARK2C, MAP9, TMEM108, RGS8, CBX1, PTPRN2, DISP3, RCN2, DCC, LDB2, PDZD4, ADCYAP1R1,
ZNF711, TOX3, FABP7, LRRTM2, AFDN, ARHGAP35, LLGL1, NLGN4X, KAZN, TMEFF1, NFIA, NEUROD6, WNT7A, NRCAM, BRSK1, NPAS3, FAT3, XKR7, RP11-382A20.3, NBEA, SCD5, LRRN3, SEMA5B, NFASC, UNC5D

Transcription factor: TFAP2B (transcription factor AP-2 beta)
